# LCORL (ligand dependent nuclear receptor corepressor like)

Organism: Homo sapiens
Source: ChIP-Atlas target genes
Method: ChIP-seq peaks within 1 kb of the transcription start site, averaged over public experiments; at most 1,000 genes are listed

Genes ranked by mean peak score (1000):
NPAS4, FUT5, IQSEC3, XKR7, STX16, HPCAL1, NGEF, ABCC6, SRSF5, ZCCHC3, MTRNR2L2, PKP4, PPARD, NUPR1, CPLX2, RAB37, MIA2, SACM1L, SLC45A4, CDC27, HTR5A, IL1RN, HSP90AB1, MTRNR2L8, SEMA4G,
TP53I3, CRLS1, SNX17, EIF2B4, HECTD1, AMACR, XRN2, SNRPB2, HPN, PIKFYVE, PCBP2, ATXN1, SMG1, ZNF25, ARNT, VTA1, NMBR, IRF9, VWA7, TMEM18, PNKD, CALD1, LARP1, HEBP2, RCL1,
CHGB, RABGGTA, ERBB3, BARHL1, RWDD1, ARG1, AJUBA, HBS1L, IDH1, NRL, TK1, PTPN4, KANSL3, BRMS1L, CBS, HAAO, SEPTIN9, ZNF420, KAT5, MAD2L1BP, GTPBP2, PDK2, ALKBH3, LRRC59, CES1,
CELSR3, SNRPB, C2, C1orf115, IPO4, CYP20A1, METTL9, LYSMD3, DCAF11, TIGD1, EIF4E2, DCAF10, NUF2, EEIG1, EEF2KMT, CYTH1, NUP155, PDGFB, PTK6, CUL5, RBM45, MRPL38, EFTUD2, DNAAF19, FITM2,
SEC14L4, RFFL, POLR2D, EIF2D, STN1, CDK5RAP1, MYADM, MED23, MRPL17, ORC4, MBD5, ZNF567, PTRHD1, CENPO, NOL11, MARCHF7, FZD5, DCP1A, L1CAM, PRORP, PPP2R3C, DENND2B, CEP68, LRRC37A3, CASC3,
MOGAT3, INSM2, GOSR2, PSMB5, NHLRC1, TCEA3, PROZ, TADA1, GLRA1, RAB5IF, ATP7B, ALG11, RALGAPA2, SLC13A5, COX16, MPND, AKTIP, DPY19L4, PSMF1, PGC, VPS72, CDC14B, CX3CL1, FANCL, TMEM9,
DNMT3A, GLTPD2, F2, ZFY, DTD2, CCAR2, NABP1, NRSN2, ZNF410, SCD, NFATC4, IL6R, TMEM14A, NLRC4, PYGL, PHACTR4, NRTN, CCDC59, PLIN2, CHI3L2, SOX6, MOB4, DDX42, CCDC47, PLCB1,
POLR3E, PRICKLE4, FRS3, FAAP20, AHCY, AHNAK, SYN3, SLC22A3, DRG2, COPS8, SDC1, GOT2, ARHGEF12, TCIRG1, SULT1A4, SULT1A3, RNF149, CDIP1, GMCL1, USP15, STX18, PLOD2, NAGLU, ZNF12, QTRT2,
IL27, CCDC191, MRPL44, GSTA4, CCDC148, CHMP4A, ILF3, NAA80, HYAL3, SCAND1, FEM1A, RIPK2, AAR2, PTPN18, IDH3B, TYW3, SEC23A, CRYZ, TRMU, RIN1, PKIG, OPA1, AGT, CA5A, MCOLN1,
CSNK2A1, ARL6IP1, TATDN3, NSL1, AP3S2, PPP1R3C, BLOC1S5, PKM, MTF2, HPR, TBPL1, TXNDC5, PLEKHM3, GSPT1, TMEM242, VARS2, TEFM, FN1, SACK1D, NME1-NME2, NME1, NEURL2, MRPL58, CTSA, AKAP19,
MFF, SCFD1, LTBR, ZNF292, FAABTP, RTTN, PET117, KAT14, TRIM74, RAPGEF6, DNAJB2, OXA1L, HEATR5A, TPRKB, METTL8, DCAF17, SRRM3, POLR2J3, NCOA3, WASHC2C, PAH, DST, BEND6, ECI1, C11orf91,
IKZF3, STK4, HDAC4, EPB41L5, SLC35A3, ZNF337, SLC44A1, SEH1L, CCDC83, CLDN19, C11orf58, ABCA3, NFE2L2, INO80B, MTIF2, MTERF1, F7, ERLEC1, ASB3, DDX18, ANKRD36C, SPATA2, VARS1, CSTF1, AURKA,
CPPED1, CEP192, MYH7B, GSS, WDFY1, FAM227B, DTWD1, TM9SF4, MARVELD2, HOMEZ, PARL, CYBA, LATS2, CCDC92B, SMARCD2, CAVIN1, SIK2, SF3A3, WFDC3, GPX3, DNTTIP1, RNF43, BARD1, NID1, NTSR2,
FOXN2, VSNL1, DHRS4L2, TRIB1, CAPRIN2, AMOTL2, VRK2, LDAH, KIF16B, SERPINE1, PLS1, KRT8, CMTR2, C6orf89, TRIM15, STAT3, GTF2H2C_2, GTF2H2C, CWC25, SERPINA11, TRAK2, STRADB, SLC25A32, SDHAF2, RANBP3,
FBXO43, DCAF13, CPSF7, LHFPL5, ABHD12, TXLNA, GLIS2, TRIP4, TRDMT1, MRPL27, EME1, ANKRD36, CUL9, IFT38, SECISBP2L, MIEN1, USP30, CLEC16A, RNF213, HACL2, RAB30, PABPN1, MRPS10, PRRT1B, RARS1,
ISOC1, NEU4, POLR2C, TRAM1, ZNF335, SLC7A6, ISG15, RFESD, TBC1D13, COBLL1, ACY1, RAD54L2, ITGB1, TMEM230, SEC31B, PERCC1, MYO18A, CLDN14, SNRPE, PNO1, FANCI, TMPRSS6, PCYT2, ATP5MC1, ZNF250,
ATP1B1, ACYP2, ZKSCAN8, STAT5B, PPP1R11, ASGR2, RBM12, NEK2, CPNE1, SOCS3, MAP4K5, ATL1, EEF2K, KIFAP3, PSMA1, KCTD18, MMADHC, FAT4, CAMLG, TOR4A, CUL7, AVPI1, TACO1, STEAP1, MEF2A,
UGP2, TSSC4, TF, SLC33A1, ETV4, DENND5B, UCKL1, PSMD14, DCAKD, XYLB, STAG1, PFKFB3, MYO1B, FAM86B1, SHLD1, PRAP1, EMP2, CFB, ANKRD18A, RTF2, ARIH1, TFG, SOAT1, CCDC88A, ANKAR,
YTHDF2, ZGPAT, HDDC2, ARFRP1, NFILZ, TINF2, SPRED2, LRP2BP, ANKRD37, GALK1, RABL2B, PDE11A, WDR36, MRPS14, KAZALD1, GRPEL2, THRAP3, FBXO33, ZNF425, ZNF398, GTF3C3, CEP135, ERCC5, TSPAN10, NPLOC4,
GAMT, DLK2, HBEGF, NDUFAF5, ESF1, CDC73, TSPAN4, TGIF1, H4C12, SRP68, NOP9, DHRS1, PRR5, RMDN2, RPS15, TSLIG3B, STRN3, SIAH1, NBPF1, HNMT, AP4S1, UQCRQ, RPS7, MRPL40, LGALS1,
HIRA, GDF9, VTN, C3, SF3B6, FAM228B, ANKEF1, IL32, TAP1, PSMB9, OTUD7B, SCAP, PSMD3, PIM1, CCNL1, TRIM50, SSBP1, MRPS23, HPF1, SPRYD7, C1RL, RSPH3, RBBP5, MLLT11, CDC42SE1,
TXNDC11, TTLL4, GPR160, STK10, OLFM1, ZSCAN12, KLHL12, DNAJC22, CTDP1, CMTR1, TAP2, PANK1, NMNAT1, LZIC, ASXL1, NUP107, EXD2, TCTN3, SLC7A6OS, PRMT7, PRMT5, MDP1, WTAP, SOD2, GTF2H2,
PSMD9, HPD, NUDCD3, FGFR4, B3GNT2, DNAJC25-GNG10, DNAJC25, DHRS4, SP6, SNRNP200, NOB1, FOXQ1, CYCS, ZNF843, TBL3, PPP1R9A, NEDD8-MDP1, NEDD8, IMPA2, GMPR2, VPS18, FASTKD1, PRKAB2, CHD1L, PGBD1,
C17orf75, ALG1, LPIN3, CDK5RAP3, ASB6, SOS1, RRP9, RAB17, PARP3, DYNC2I1, TIGD6, HMGXB3, TBC1D22A, SP4, MYH7, KIZ, CCNDBP1, WDPCP, NFATC2, MDH1, AIFM2, ATIC, TINAGL1, SRGAP1, ZNF600,
RTL10, GNB1L, DHDDS, ZBTB38, USPL1, SENP1, PFKM, HMGB1, CPN2, CANT1, SRARP, CGRRF1, TGM2, DDX1, CTNNBL1, SDCBP2, PPIP5K2, PCK1, MSRB3, GIN1, ZNF624, TM9SF1, PSMC4, DMKN, CTNNB1,
SCAF11, AEBP2, CUEDC1, AGMAT, PCNA, KCTD14, FRA10AC1, ENOSF1, CDS2, ZNF286A, TAF3, CHCHD10, VAMP5, RNF103, CCR7, VEZT, FGD6, DHX8, IPO13, INTS12, GSTCD, VWA8, USP40, PIGU, MPZL2,
MAT2A, COMT, VASN, TUBG1, RETREG3, ZBTB45, DYNLT2, MYL12B, ERMARD, BAIAP2, S100A16, PDIA3, MTMR9, GINS1, GDAP1L1, ALDH3A2, ZMPSTE24, UBE2Z, RBMS1, PICALM, COMMD2, RNASEH1, OS9, AURKAIP1, HEXA,
GPCPD1, ATAD2B, COMMD1, ZDHHC1, SLC39A3, HILPDA, TUBG2, NDUFAF6, GCFC2, DEF6, COG7, ZNF593, RPL37, GTF2H3, EIF2B1, C1orf232, TMEM106B, RRN3, PLEKHG6, KDM1A, BCKDK, NOL7, MRPS26, ZFP36L2, YWHAB,
SUN2, NOC4L, DDX51, PCBD2, MRPL21, IGHMBP2, ANXA4, CCDC107, RUSF1, NDUFS7, PPM1H, PKLR, GPR35, ZFYVE19, USP47, ID1, HID1, DNAJC17, ZFP36L1, BAZ2A, UBE2B, SMIM29, NCOA7, GRB7, CDKL3,
DENND4B, CIDEC, SEC14L1, NFKBIA, MAPK8IP2, TPK1, PEX3, NDUFAB1, FGA, ADAT2, DSP, AP1G2, HIF1AN, STMN3, SNX10, COMTD1, SLC39A13, TBCD, LTV1, GPT, EAPP, ARFGEF2, ADAM17, ZC3H6, PSMB6,
CRB1, ZNF461, ZFP1, SLC25A13, NKAP, UGGT1, SH3D19, BIRC2, MARCHF8, DEPDC1, CPSF1, USP10, MRPS31, ZNF530, SDR39U1, RHBDD1, NPPB, NMT1, IRS1, AKAP1, AARS2, SLC29A1, SLC24A1, MTHFD1L, INTS14,
EPC1, DNAJC6, PHF1, TMEM63A, PJA2, XTBD1, TGFBI, RETSAT, GCHFR, ABCC3, PARP2, MRPL3, TPGS1, PDCD6IP, GPR39, NUP54, NR0B2, NCOA5, MRTFB, TMC7, ANKRD36B, NT5DC1, HP, GOLGA1, GNE,
ZNF84, SCNN1G, GORASP2, EIF4A3, ABCB10, TMEM170A, SPATA20, LRRC75B, GNAI2, CCDC15, SERPINA1, KATNA1, ZNF696, TRAPPC6B, NHEJ1, WDR35, TREH, HMOX1, ARSB, ANPEP, ZNF165, NR1I3, KHK, JADE1, DVL2,
TMEM41A, OSER1, IQCN, GOLIM4, IFNGR1, TTPAL, RFC1, HIBCH, EIF3C, ACSL3, ROMO1, NFS1, CYREN, CLU, APOL1, TRMT61B, HNRNPR, G2E3, SURF6, TMEM208, PROC, PPA2, FBXL9P, C19orf48P, ACBD4,
STAT1, SLC19A3, RPL37A, UBL7, MON1A, SERPINB9, RMND5A, NOL3, MYH10, DPEP2, CDH24, AKAP12, TUT7, HPS5, GTF2H1, TNS1, USP42, TUFM, SH2B1, HBQ1, GZF1, EPHA10, COPS7B, PSMD12, LIMS1,
IFI44L, EPS8L2, DEAF1, AMBP, PRPF6, PALM2AKAP2, CHRM4, PLD3, KNOP1, C19orf47, STARD9, REXO4, MED13, EXOC3L4, TOB2, PYROXD2, FLT3LG, PIGM, ITPK1, SLC7A2, SARM1, KLHL9, EDEM2, ASCC3, TEN1,
R3HCC1, ACOX1, TNFRSF21, NR1H3, MRPS2, ERMP1, PIERCE1, SARDH, RPL10A, PMS2, MEA1, KLHDC3, AIMP2, ZNF512B, PPIL1, PCCA, JAML, DECR1, CIAO2B, CES2, ATP5MC2, ARHGAP45, MKS1, ENKUR, ANKRD1,
MORN2, DHX57, RIMOC1, THBS4, MTX3, KLHL7, IRF1, MFAP3, MBIP, KCTD5, FAM114A2, SLC35F5, RPL27, CARMIL2, AP3B1, NECAP2, ENPP1, UTS2B, TOMM34, CCDC50, BABAM1, ATXN2L, ZNF212, TNFAIP3, SLC25A28,
DGKD, SERPINA10, EIF2S2, CRYZL2P-SEC16B, AHI1, ZNF451, SMARCE1, PDZD9, APOM, ZNF180, G6PC3, FAM177A1, DSTYK, BCL2L11, ATXN7L3B, PPP4R3B, NPHP3, NDUFA12, IST1, CBX2, TEX261, PLK3, MAFG, EFCAB13, CHMP7,
CEP170B, CBLL1, TPD52L1, TMEM147, STK17A, POLR3B, NUBP1, HASPIN, BCL2L2-PABPN1, BCL2L2, ISG20, DENND6A, ZSCAN30, KDM3A, ANKRD65, NIBAN2, GGCX, DIAPH1, SPAG16, NBR1, GNG4, SLC25A51, SLC25A21, ICAM1, DPH7
